# EIF1AXP1

Organism: Homo sapiens
Source: miEAA, NPInter mature

microRNAs (14):
- hsa-miR-10a-3p
- hsa-miR-613
- hsa-miR-216a-3p
- hsa-miR-135b-5p
- hsa-miR-3681-3p
- hsa-miR-10b-3p
- hsa-miR-4458
- hsa-miR-4500
- hsa-miR-379-3p
- hsa-miR-326
- hsa-miR-330-3p
- hsa-miR-409-5p
- hsa-miR-670-5p
- hsa-miR-3118
